# LINC00908 (long independently transcribed non-coding RNA 908)

Organism: Homo sapiens
Source: LncTarD

Negatively regulated targets (1):
- miR-671-5p: Diffuse large b-cell lymphoma, sponge, cell proliferation(+);cell invasion(+); PMID 33958893
